RNA Polymerase II Transcription Pre-Initiation And Promoter Opening
Homo sapiens, miEAA, miRPathDB Reactome mature

microRNAs (5):
hsa-miR-550a-3p, hsa-miR-1180-3p, hsa-miR-6508-5p, hsa-miR-8067, hsa-miR-200c-5p
